Organism: Homo sapiens
Source: Enrichr library PFOCR Pathways 2023
Set type: genes read from a pathway figure of a published paper
Resource: https://pfocr.wikipathways.org/

Genes (15):
- AMOTL1 (angiomotin like 1)
- CDH2 (cadherin 2)
- CFL2 (cofilin 2)
- CSRP3 (cysteine and glycine rich protein 3)
- FAT4 (FAT atypical cadherin 4)
- LATS1 (large tumor suppressor kinase 1)
- LATS2 (large tumor suppressor kinase 2)
- MICAL3 (microtubule associated monooxygenase, calponin and LIM domain containing 3)
- MST1 (macrophage stimulating 1)
- PFN2 (profilin 2)
- SAV1 (salvador family WW domain containing protein 1)
- STK38L (serine/threonine kinase 38 like)
- TAOK1 (TAO kinase 1)
- TMSB4X (thymosin beta 4 X-linked)
- TWF1 (twinfilin actin binding protein 1)

Gene set: PMC7898953 F5
Study: PMC7898953
